# enteroendocrine cell

Organism: Danio rerio
Source: ZFIN single-gene phenotypes, by affected structure or process
Aspect: zebrafish anatomy

An endocrine cell that is located in the epithelium of the gastrointestinal tract.

Genes whose perturbation gives this phenotype (4):
- cdipt (CDP-diacylglycerol--inositol 3-phosphatidyltransferase (phosphatidylinositol synthase)): (autophagosome increased amount) cdipt<hi559Tg/hi559Tg> ZDB-PUB-131119-18
- cdx1b (caudal type homeobox 1 b): (decreased amount) WT + MO1-cdx1b ZDB-PUB-090309-11; (absent) WT + MO2-cdx1b ZDB-PUB-080924-3
- neurod1 (neuronal differentiation 1): (decreased amount) neurod1<ulg007/ulg007> ZDB-PUB-220315-32; (decreased amount) neurod1<ulg052/ulg052>; ulg515Tg ZDB-PUB-220315-32
- pax6b (paired box 6b): (increased amount) pax6b<sa86/sa86> ZDB-PUB-200902-4; (decreased amount) pax6b<sa86/sa86> ZDB-PUB-200902-4

Further genes annotated to more specific terms (5):
- bbs4 (Bardet-Biedl syndrome 4)
- bbs1 (Bardet-Biedl syndrome 1)
- cdx4 (caudal type homeobox 4)
- ascl1b (achaete-scute family bHLH transcription factor 1b)
- hhex (hematopoietically expressed homeobox)

Identifier: ZFA:0009097
Synonyms: enteroendocrine cells
Parent terms: is a endocrine cell
Child terms with annotated genes: D cell (6)
